seizures
Homo sapiens, Enrichr library OMIM Expanded

Set type: genes associated with a disease
Resource: http://www.omim.org/downloads

Genes (85):
ADCY1, ADCY2, ADCY5, ADORA2A, ADRB2, AHR, AIP, AKAP13, AP1S2, APC, ARHGEF4, ARNT, AXIN2, BUB1, CAV1, CAV3, CCND1, CDK1, CDX2, CEBPA, CGA, CREB1, CREBBP, CRHR1, CSNK2A1,
CSNK2A2, CTBP1, CTNNB1, CXCR2, DRD1, DRD2, EGFR, EP300, FOS, FUS, GABRG2, GEFSP4, GEFSP6, GIPC1, GNAI2, GNAQ, GNAS, GTF2B, HDAC2, HMGA2, HNF1A, HNF1B, HNF4A, HSP90AA1, IGF1R,
IQGAP1, JAK1, JAK2, KPNA2, LHB, LHCGR, MEN1, NCOR2, NFKB1, NHERF1, NR2F1, OPRD1, PIK3R1, PLAG1, POU2F1, PPARA, PPP2CA, PRKACA, PTGIR, PTK2, PTPN13, PTPRK, PTPRU, RELA, RGS18,
SCN1A, SCN1B, SCN2A, SMAD1, STAT3, TFAP2A, THRA, TSHB, TSHR, VIPR1
